Low frequency deafness
Homo sapiens, DisGeNET, all sources

UMLS: C0271514
Class: Disease or Syndrome

Score 0.1 to 0.3 (2):
- DIAPH1 (diaphanous related formin 1)
- DEAF1 (DEAF1 transcription factor)

Score below 0.1, mostly text-mined (13):
WFS1, MYO7A, CNC2, COL11A2, COCH, GJB2, SLC26A4, POU4F3, PRKAR1A, PRKCB, SLC8A1, TECTA, DFNA54
